Organism: Caenorhabditis elegans
Source: Alliance of Genome Resources curated wild-type expression

Genes expressed here (166):
- lin-39: (Nematoda Life Stage, in situ reporter) PMID:16782085; (Nematoda Life Stage, in situ reporter) PMID:18981268
- unc-83: (Nematoda Life Stage, immunohistochemistry) PMID:11748140
- agmo-1: (Nematoda Life Stage, in situ reporter) PMID:25808955
- pps-1: (Nematoda Life Stage, in situ reporter) PMID:16497669
- mir-47: (Nematoda Life Stage, in situ reporter) PMID:18981266
- nas-37: (Nematoda Life Stage, in situ reporter) PMID:15255192; (Nematoda Life Stage, in situ reporter) PMID:20109220
- gfrp-1 (GTP cyclohydrolase 1 feedback regulatory protein): (Nematoda Life Stage, in situ reporter) PMID:25808955
- qua-1: (Nematoda Life Stage, in situ reporter) PMID:16502424; (Nematoda Life Stage, in situ reporter) PMID:16122351
- cwn-1: (Nematoda Life Stage, in situ reporter) PMID:16930586
- pud-4: (Nematoda Life Stage, in situ reporter) PMID:23799143
- dpy-7: (Nematoda Life Stage, in situ reporter) PMID:9121480
- mir-788: (Nematoda Life Stage, in situ reporter) PMID:18981266
- bli-1 (Cuticle collagen bli-1): (Nematoda Life Stage, in situ reporter) PMID:24569038
- vha-5: (Nematoda Life Stage, in situ reporter) PMID:17179093; (Nematoda Life Stage, in situ reporter) PMID:16785323
- mir-785: (Nematoda Life Stage, in situ reporter) PMID:18981266
- lin-41: (Nematoda Life Stage, in situ reporter) PMID:16458514
- smf-3: (Nematoda Life Stage, in situ reporter) PMID:19924247
- lpr-1 (Lipocalin domain-containing protein;Lipocln_cytosolic_FA-bd_dom domain-containing protein): (Nematoda Life Stage, in situ reporter) PMID:19269285
- adbp-1: (Nematoda Life Stage, in situ reporter) PMID:18780728
- col-38: (Nematoda Life Stage, in situ reporter) PMID:24569038
- toh-1: (Nematoda Life Stage, in situ reporter) PMID:20109220
- let-7: (Nematoda Life Stage, in situ reporter) PMID:18981266
- ceh-6: (Nematoda Life Stage, in situ reporter) PMID:17244357
- mir-42: (Nematoda Life Stage, in situ reporter) PMID:18981266
- unc-71: (Nematoda Life Stage, in situ reporter) PMID:12783787
- sptf-3: (Nematoda Life Stage, in situ reporter) PMID:23851392
- T14B1.1: (Nematoda Life Stage, in situ reporter) PMID:16458514
- bus-18: (Nematoda Life Stage, in situ reporter) PMID:20668164
- mab-10: (Nematoda Life Stage, RNA in situ) PMID:21862562
- lip-1: (Nematoda Life Stage, in situ reporter) PMID:11161219
- tsp-15: (Nematoda Life Stage, in situ reporter) PMID:15454573
- cpz-1: (Nematoda Life Stage, in situ reporter) PMID:14630920
- noca-1: (Nematoda Life Stage, in situ reporter) PMID:26371552
- vha-17: (Nematoda Life Stage, immunohistochemistry) PMID:15866168
- let-502: (Nematoda Life Stage, in situ reporter) PMID:10208747
- mom-2: (Nematoda Life Stage, in situ reporter) PMID:19154732
- col-19: (Nematoda Life Stage, in situ reporter) PMID:25569233
- lin-13: (Nematoda Life Stage, in situ reporter) PMID:10880475
- vab-1: (Nematoda Life Stage, in situ reporter) PMID:9506518
- cat-4: (Nematoda Life Stage, in situ reporter) PMID:25808955
- lon-8: (Nematoda Life Stage, in situ reporter) PMID:17374156
- daf-3: (Nematoda Life Stage, in situ reporter) PMID:9334330
- gmap-1: (dauer larva Ce, in situ reporter) PMID:36339267; (all stages Ce, in situ reporter) PMID:36339267
- elt-3: (Nematoda Life Stage, immunohistochemistry) PMID:10191044
- unc-115: (Nematoda Life Stage, in situ reporter) PMID:9728919
- igcm-3: (Nematoda Life Stage, in situ reporter) PMID:19341471
- fln-2: (Nematoda Life Stage, in situ reporter) PMID:35575797
- nas-36: (Nematoda Life Stage, in situ reporter) PMID:15255192
- osm-8: (Nematoda Life Stage, in situ reporter) PMID:21253570
- vglu-2: (larva Ce, expression assay) PMID:31776169; (adult Ce, expression assay) PMID:31776169
- ced-1: (adult Ce, in situ reporter) PMID:30451835
- mtm-9: (Nematoda Life Stage, in situ reporter) PMID:21076391
- nas-23 (Zinc metalloproteinase nas-23): (Nematoda Life Stage, in situ reporter) PMID:20109220
- mir-235: (Nematoda Life Stage, in situ reporter) PMID:18981266
- mlt-4 (ANK_REP_REGION domain-containing protein): (adult Ce, expression assay) PMID:27799278; (fully-elongated embryo Ce, expression assay) PMID:27799278; 1 more
- acn-1: (Nematoda Life Stage, in situ reporter) PMID:14559923
- rdy-2: (Nematoda Life Stage, in situ reporter) PMID:17179093
- hbl-1: (Nematoda Life Stage, in situ reporter) PMID:12737800; (Nematoda Life Stage, in situ reporter) PMID:9917360
- dpy-19: (Nematoda Life Stage, expression assay) PMID:31488562; (Nematoda Life Stage, in situ reporter) PMID:11023868
- pudl-2: (Nematoda Life Stage, in situ reporter) PMID:23799143
- fbl-1: (Nematoda Life Stage, in situ reporter) PMID:16120639
- nlp-29: (Nematoda Life Stage, in situ reporter) PMID:17526726
- rml-4: (larva Ce, in situ reporter) PMID:27009306; (adult Ce, in situ reporter) PMID:27009306
- eff-1: (Nematoda Life Stage, in situ reporter) PMID:11879640
- sur-5: (Nematoda Life Stage, in situ reporter) PMID:9671465
- lin-35: (Nematoda Life Stage, in situ reporter) PMID:15621535
- pudl-1: (Nematoda Life Stage, in situ reporter) PMID:23799143
- nhr-25: (Nematoda Life Stage, in situ reporter) PMID:24348269; (Nematoda Life Stage, in situ reporter) PMID:10772806
- lin-29: (Nematoda Life Stage, immunohistochemistry) PMID:8756296; (adult Ce, in situ reporter) PMID:32223899; 1 more
- somi-1 (Zinc finger protein somi-1): (Nematoda Life Stage, in situ reporter) PMID:21979920
- col-71: (Nematoda Life Stage, in situ reporter) PMID:24569038
- mir-41: (Nematoda Life Stage, in situ reporter) PMID:18981266
- ddx-23: (Nematoda Life Stage, in situ reporter) PMID:26601717
- cut-6: (Nematoda Life Stage, in situ reporter) PMID:12921736
- Y43C5A.3: (Nematoda Life Stage, in situ reporter) PMID:24569038
- mlt-3: (larva Ce, expression assay) PMID:27799278; (adult Ce, expression assay) PMID:27799278; 1 more
- nhr-67: (Nematoda Life Stage, in situ reporter) PMID:17465684
- mir-230: (Nematoda Life Stage, in situ reporter) PMID:18981266
- unc-130: (Nematoda Life Stage, immunohistochemistry) PMID:11018015
- wrt-1: (Nematoda Life Stage, in situ reporter) PMID:10523520
- dao-4: (Nematoda Life Stage, in situ reporter) PMID:24569038
- mir-53: (Nematoda Life Stage, in situ reporter) PMID:18981266
- fasn-1: (Nematoda Life Stage, in situ reporter) PMID:21178429; (Nematoda Life Stage, in situ reporter) PMID:21524356
- nhr-165: (Nematoda Life Stage, in situ reporter) PMID:21408209
- swsn-4: (L4 larva Ce, in situ reporter) PMID:27207389; (L2 larva Ce, in situ reporter) PMID:27207389; 1 more
- wrt-8: (Nematoda Life Stage, in situ reporter) PMID:10523520
- cki-1: (Nematoda Life Stage, in situ reporter) PMID:17251264
- sma-6: (Nematoda Life Stage, in situ reporter) PMID:11784045
- col-49 (Cuticle collagen 49): (Nematoda Life Stage, in situ reporter) PMID:24569038
- apl-1: (Nematoda Life Stage, in situ reporter) PMID:20862215
- pud-3: (Nematoda Life Stage, in situ reporter) PMID:23799143
- ptr-4: (L4 larva Ce, expression assay) PMID:34740248
- nas-11: (Nematoda Life Stage, in situ reporter) PMID:20109220
- dpy-14 (Nematode cuticle collagen N-terminal domain-containing protein): (Nematoda Life Stage, in situ reporter) PMID:16496175
- mir-35: (Nematoda Life Stage, in situ reporter) PMID:18981266
- lin-14: (Nematoda Life Stage, immunohistochemistry) PMID:1916265; (Nematoda Life Stage, immunohistochemistry) PMID:2922060
- mir-44: (Nematoda Life Stage, in situ reporter) PMID:18981266
- bed-3: (Nematoda Life Stage, in situ reporter) PMID:20005870
- mlt-7: (Nematoda Life Stage, in situ reporter) PMID:19406744
- mlt-10 (Molting protein mlt-10): (Nematoda Life Stage, in situ reporter) PMID:16122351; (Nematoda Life Stage, in situ reporter) PMID:20335506
- srp-2: (Nematoda Life Stage, in situ reporter) PMID:14739286
- egl-18: (Nematoda Life Stage, in situ reporter) PMID:21408209
- smf-1: (Nematoda Life Stage, in situ reporter) PMID:19924247
- rpl-5: (Nematoda Life Stage, in situ reporter) PMID:11997343
- nas-27: (Nematoda Life Stage, in situ reporter) PMID:20109220
- akir-1: (Nematoda Life Stage, in situ reporter) PMID:30036395
- dpy-22: (Nematoda Life Stage, in situ reporter) PMID:12441291
- egl-44: (Nematoda Life Stage, in situ reporter) PMID:11274062
- rml-3: (larva Ce, expression assay) PMID:37953666; (newly molted young adult hermaphrodite Ce, expression assay) PMID:37953666; 4 more
- bicd-1 (Protein bicaudal D homolog): (Nematoda Life Stage, in situ reporter) PMID:20005871
- mab-31: (Nematoda Life Stage, in situ reporter) PMID:20687916
- mir-359: (Nematoda Life Stage, in situ reporter) PMID:18981266
- nud-2 (Protein nud-2): (Nematoda Life Stage, in situ reporter) PMID:20005871
- dpy-31 (Zinc metalloproteinase dpy-31): (Nematoda Life Stage, in situ reporter) PMID:20109220
- alr-1 (Homeobox ARX homolog alr-1): (Nematoda Life Stage, in situ reporter) PMID:16055504
- dre-1: (adult Ce, in situ reporter) PMID:20226563
- ceh-14: (Nematoda Life Stage, in situ reporter) PMID:11180807
- lrp-1: (Nematoda Life Stage, immunohistochemistry) PMID:9876188; (Nematoda Life Stage, in situ reporter) PMID:23242996
- ltd-1: (Nematoda Life Stage, in situ reporter) PMID:12204272
- mel-11: (Nematoda Life Stage, in situ reporter) PMID:10208747
- nas-21 (Zinc metalloproteinase-like protein nas-21): (Nematoda Life Stage, in situ reporter) PMID:20109220
- aldo-2: (Nematoda Life Stage, in situ reporter) PMID:11997343
- mir-241: (Nematoda Life Stage, in situ reporter) PMID:18981266
- hcp-3: (Nematoda Life Stage, in situ reporter) PMID:11997343
- mab-21: (Nematoda Life Stage, in situ reporter) PMID:11500979
- agr-1: (Nematoda Life Stage, in situ reporter) PMID:17710131
- kin-16: (Nematoda Life Stage, in situ reporter) PMID:8413302
- lin-42: (Nematoda Life Stage, in situ reporter) PMID:22137474; (Nematoda Life Stage, in situ reporter) PMID:10550049
- dhp-1: (Nematoda Life Stage, in situ reporter) PMID:11167013
- mir-46: (Nematoda Life Stage, in situ reporter) PMID:18981266
- chc-1: (Nematoda Life Stage, expression assay) PMID:32069276
- acs-20: (Nematoda Life Stage, in situ reporter) PMID:20111596
- mec-8: (Nematoda Life Stage, immunohistochemistry) PMID:12397108; (Nematoda Life Stage, in situ reporter) PMID:12397108
- mir-237: (Nematoda Life Stage, in situ reporter) PMID:18981266
- mir-238: (Nematoda Life Stage, in situ reporter) PMID:18981266
- nas-6: (Nematoda Life Stage, in situ reporter) PMID:20109220
- ctbp-1: (Nematoda Life Stage, in situ reporter) PMID:24882710
- nekl-3: (adult Ce, expression assay) PMID:27799278; (adult Ce, in situ reporter) PMID:25523392; 3 more
- pcbd-1: (Nematoda Life Stage, in situ reporter) PMID:25808955
- ceh-13: (Nematoda Life Stage, in situ reporter) PMID:18981268
- cuc-1: (Nematoda Life Stage, in situ reporter) PMID:9862443
- lon-3: (Nematoda Life Stage, in situ reporter) PMID:12019225
- mir-84: (Nematoda Life Stage, in situ reporter) PMID:18981266
- col-121: (Nematoda Life Stage, in situ reporter) PMID:15680404
- bus-5: (adult Ce, in situ reporter) PMID:27009306; (larva Ce, in situ reporter) PMID:27009306
- ddb-1: (Nematoda Life Stage, in situ reporter) PMID:17145765
- pax-3: (embryo Ce, in situ reporter) PMID:26953187
- mlt-8: (Nematoda Life Stage, in situ reporter) PMID:16122351; (Nematoda Life Stage, in situ reporter) PMID:35367457
- psa-3: (Nematoda Life Stage, in situ reporter) PMID:16824957
- rncs-1: (Nematoda Life Stage, in situ reporter) PMID:18723671
- kin-15: (Nematoda Life Stage, in situ reporter) PMID:8413302
- mlt-2: (fully-elongated embryo Ce, expression assay) PMID:27799278; (larva Ce, expression assay) PMID:27799278; 1 more
- hpl-2: (Nematoda Life Stage, in situ reporter) PMID:19064713
- nlp-26: (L2 larva Ce, in situ reporter) PMID:32439759; (L3 larva Ce, in situ reporter) PMID:32439759
- lin-4: (L4 larva Ce, in situ reporter) PMID:25032706; (L3 larva Ce, in situ reporter) PMID:25032706; 1 more
- mab-9: (Nematoda Life Stage, in situ reporter) PMID:10716947
- dcar-1 (G-protein coupled receptors family 1 profile domain-containing protein): (Nematoda Life Stage, in situ reporter) PMID:25086774
- nekl-2: (adult Ce, expression assay) PMID:27799278; (larva Ce, expression assay) PMID:27799278; 2 more
- efn-2: (Nematoda Life Stage, in situ reporter) PMID:18555774
- mir-71: (Nematoda Life Stage, in situ reporter) PMID:18981266
- nhx-3 (putative Na(+)/H(+) antiporter nhx-3): (Nematoda Life Stage, in situ reporter) PMID:12021279
- nas-9: (Nematoda Life Stage, in situ reporter) PMID:20109220
- wrt-4: (Nematoda Life Stage, in situ reporter) PMID:10523520
- mir-79: (Nematoda Life Stage, in situ reporter) PMID:18981266
- T26E4.4: (Nematoda Life Stage, in situ reporter) PMID:24569038
- dpl-1: (Nematoda Life Stage, immunohistochemistry) PMID:11463372

Further genes annotated to more specific terms (3):
- nhr-57 (Nuclear hormone receptor family member nhr-57)
- hlh-11 (Helix-loop-helix protein 11)
- pop-1 (Protein pop-1)

Structure: hyp7 syncytium
entire syncytium of hyp7
Identifier: WBbt:0005734
Parent terms: is a anatomical entity; is a hypodermal cell; is a syncytium
Child terms with annotated genes: hyp7 syncytium male (2); hyp7 syncytium hermaphrodite (2)
